GO term: 3-oxo-5-alpha-steroid 4-dehydrogenase activity
Species: Sus scrofa
Database: Gene Ontology annotations
Description: Catalysis of the reaction: a 3-oxo-5-alpha-steroid + acceptor = a 3-oxo-delta(4)-steroid + reduced acceptor.
Identifier: GO:0003865
Parent terms: is a steroid dehydrogenase activity, acting on the CH-CH group of donors
Child terms with annotated genes: 3-oxo-5-alpha-steroid 4-dehydrogenase (NADP+) activity (3)
Aspect: molecular function
Evidence codes: IBA biological aspect of ancestor; IEA electronic annotation

Genes annotated directly (2):
- SRD5A1 (steroid 5 alpha-reductase 1): enables, IEA; IBA
- SRD5A2 (steroid 5 alpha-reductase 2): enables, IEA

Further genes annotated to more specific terms (1):
LOC100525350
